# cam

Organism: Homo sapiens
Source: Harmonizome dataset Phosphosite Textmining Biological Term Annotations
Set type: biological term
Association: protein-biological term associations by occurrence of biological term in abstracts of publications describing phosphosite on protein
Measurement: association by text-mining

Genes (88):
- AK7 (adenylate kinase 7)
- AKAP12 (A-kinase anchoring protein 12)
- AKT1 (AKT serine/threonine kinase 1)
- ARPP21 (cAMP regulated phosphoprotein 21)
- ATP2A2 (ATPase sarcoplasmic/endoplasmic reticulum Ca2+ transporting 2)
- BAD (BCL2 associated agonist of cell death)
- BRAF (B-Raf proto-oncogene, serine/threonine kinase)
- CABP1 (calcium binding protein 1)
- CACNA1C (calcium voltage-gated channel subunit alpha1 C)
- CALD1 (caldesmon 1)
- CALM1 (calmodulin 1)
- CAMK1 (calcium/calmodulin dependent protein kinase I)
- CAMK2A (calcium/calmodulin dependent protein kinase II alpha)
- CAMK2B (calcium/calmodulin dependent protein kinase II beta)
- CAMK4 (calcium/calmodulin dependent protein kinase IV)
- CAMKK1 (calcium/calmodulin dependent protein kinase kinase 1)
- CAMKK2 (calcium/calmodulin dependent protein kinase kinase 2)
- CDK5R1 (cyclin dependent kinase 5 regulatory subunit 1)
- CEACAM1 (CEA cell adhesion molecule 1)
- CFTR (CF transmembrane conductance regulator)
- CHAT (choline O-acetyltransferase)
- CNN1 (calponin 1)
- CNP (2',3'-cyclic nucleotide 3' phosphodiesterase)
- CREB1 (cAMP responsive element binding protein 1)
- CREBBP (CREB binding lysine acetyltransferase)
- CRTC2 (CREB regulated transcription coactivator 2)
- DAPK1 (death associated protein kinase 1)
- DAPK2 (death associated protein kinase 2)
- EEF2K (eukaryotic elongation factor 2 kinase)
- EGFR (epidermal growth factor receptor)
- EIF4G3 (eukaryotic translation initiation factor 4 gamma 3)
- ERBB2 (erb-b2 receptor tyrosine kinase 2)
- FADD (Fas associated via death domain)
- FLNA (filamin A)
- GABRB1 (gamma-aminobutyric acid type A receptor subunit beta1)
- GABRG2 (gamma-aminobutyric acid type A receptor subunit gamma2)
- GEM (GTP binding protein overexpressed in skeletal muscle)
- GRIA1 (glutamate ionotropic receptor AMPA type subunit 1)
- GRIN2B (glutamate ionotropic receptor NMDA type subunit 2B)
- GRM5 (glutamate metabotropic receptor 5)
- GRM7 (glutamate metabotropic receptor 7)
- HNRNPL (heterogeneous nuclear ribonucleoprotein L)
- ITPKA (inositol-trisphosphate 3-kinase A)
- ITPR1 (inositol 1,4,5-trisphosphate receptor type 1)
- KCNQ4 (potassium voltage-gated channel subfamily Q member 4)
- KDR (kinase insert domain receptor)
- KRT18 (keratin 18)
- MAPK1 (mitogen-activated protein kinase 1)
- MAPK3 (mitogen-activated protein kinase 3)
- MAPT (microtubule associated protein tau)
- MEF2A (myocyte enhancer factor 2A)
- MEF2C (myocyte enhancer factor 2C)
- MIP (major intrinsic protein of lens fiber)
- MTOR (mechanistic target of rapamycin kinase)
- MYH9 (myosin heavy chain 9)
- MYL12B (myosin light chain 12B)
- MYLK (myosin light chain kinase)
- NOS1 (nitric oxide synthase 1)
- NOS3 (nitric oxide synthase 3)
- OPRM1 (opioid receptor mu 1)
- PECAM1 (platelet and endothelial cell adhesion molecule 1)
- PLA2G4A (phospholipase A2 group IVA)
- PLCB3 (phospholipase C beta 3)
- PLCG1 (phospholipase C gamma 1)
- PLN (phospholamban)
- PPP1R1B (protein phosphatase 1 regulatory inhibitor subunit 1B)
- PPP3CA (protein phosphatase 3 catalytic subunit alpha)
- PRKAA1 (protein kinase AMP-activated catalytic subunit alpha 1)
- REM1 (RRAD and GEM like GTPase 1)
- REM2 (RRAD and GEM like GTPase 2)
- RGS9 (regulator of G protein signaling 9)
- RPH3A (rabphilin 3A)
- RPS19 (ribosomal protein S19)
- RPS6 (ribosomal protein S6)
- RPS6KB1 (ribosomal protein S6 kinase B1)
- RRAD (RRAD, Ras related glycolysis inhibitor and calcium channel regulator)
- SLC9A1 (solute carrier family 9 member A1)
- SMAD2 (SMAD family member 2)
- SPHK1 (sphingosine kinase 1)
- SRC (SRC proto-oncogene, non-receptor tyrosine kinase)
- SRF (serum response factor)
- STMN1 (stathmin 1)
- SYN1 (synapsin I)
- SYN2 (synapsin II)
- SYN3 (synapsin III)
- VIM (vimentin)
- WNK4 (WNK lysine deficient protein kinase 4)
- YWHAB (tyrosine 3-monooxygenase/tryptophan 5-monooxygenase activation protein beta)
